Set: PMC5372489 F2a
Species: Homo sapiens
Database: Enrichr library PFOCR Pathways 2023
Study: PMC5372489
Set type: genes read from a pathway figure of a published paper
Resource: https://pfocr.wikipathways.org/

Genes (10):
PRKCE INS2 SLC2A2 CACNA1E SOCS4 IRS1 SOCS2 IRS2 INSR INS
